Organism: Schizosaccharomyces pombe
Source: PomBase single-locus phenotype annotations

Genes whose perturbation gives this phenotype (1):
- cut8 (nuclear proteasome tethering factor Cut8): cut8(1-217)-4A (amino_acid_deletion_and_mutation, Not assayed or wild type, Other) PMID:21976488

Phenotype: abolished sterol binding
A molecular function phenotype in which sterol binding by a gene product (usually a protein) in a mutant does not occur. The affected gene product may be encoded by the mutated gene, or by a different gene.
Identifier: FYPO:0001786
Synonyms: sterol binding abolished
Parent terms: is a abnormal sterol binding
